Organism: Homo sapiens
Source: miEAA, NPInter mature

microRNAs (12):
- hsa-miR-1204
- hsa-miR-1207-3p
- hsa-miR-22-3p
- hsa-miR-3173-3p
- hsa-miR-3194-5p
- hsa-miR-4254
- hsa-miR-4290
- hsa-miR-4313
- hsa-miR-505-3p
- hsa-miR-541-3p
- hsa-miR-589-3p
- hsa-miR-711

microRNA set: TWF2
